GO term: animal organ development
Species: Dictyostelium discoideum
Database: Gene Ontology annotations
Description: Development of a tissue or tissues that work together to perform a specific function or functions. Development pertains to the process whose specific outcome is the progression of a structure over time, from its formation to the mature structure. Organs are commonly observed as visibly distinct structures, but may also exist as loosely associated clusters of cells that work together to perform a specific function or functions.
Identifier: GO:0048513
Synonyms: development of an organ; organogenesis
Parent terms: is a animal gross anatomical part developmental process
Aspect: biological process
Evidence codes: IEA electronic annotation

Genes annotated directly (1):
- eIF2b4 (eIF2B GDP-GTP exchange factor): involved in, IEA
